Gene list: heart defects, congenital
Species: Homo sapiens
Database: Harmonizome dataset GAD Gene-Disease Associations
Set type: disease
Association: gene-disease associations curated from genetic association studies
Measurement: genetic association by data aggregation from genome-wide association and other genetic association studies

Genes (11):
- APOE (apolipoprotein E)
- GATA4 (GATA binding protein 4)
- MIR146A (microRNA 146a)
- MIR149 (microRNA 149)
- MIR196A2 (microRNA 196a-2)
- MIR499A (microRNA 499a)
- MTHFD1 (methylenetetrahydrofolate dehydrogenase, cyclohydrolase and formyltetrahydrofolate synthetase 1)
- MTHFR (methylenetetrahydrofolate reductase)
- NKX2-5 (NK2 homeobox 5)
- NOS3 (nitric oxide synthase 3)
- TBX20 (T-box transcription factor 20)
